Organism: Rattus norvegicus
Source: Reactome, Enrichment Map gene sets
Note: members projected from human orthologs

Genes (13):
Ccnb1, Cdk1, Cnep1r1, Ctdnep1, Emd, Lmna, Lmnb1, Lpin1, Lpin2, Lpin3, Prkca, Prkcb, Rbm39

Pathway: Depolymerization of the Nuclear Lamina
Identifier: R-RNO-4419969.1
